Organism: Xenopus tropicalis
Source: Alliance of Genome Resources disease annotations
Evidence codes: IEA electronic annotation

Associated genes (1):
- ocrl: implicated via orthology, IEA based on OCRL (Hsa), Ocrl (Mmu)

Further genes annotated to more specific terms (1):
- cldn19 (claudin 19)

Disease: oculocerebrorenal syndrome
A syndrome that has material basis in mutation in the OCRL gene on chromosome Xq26 and that is characterized by hydrophthalmia, cataract, mental retardation, vitamin D-resistant rickets, amino aciduria, and reduced ammonia production by the kidney.
Identifier: DOID:1056
Synonyms: cerebro oculo renal syndrome; cerebrooculorenal syndrome; Lowe Bickel syndrome; Lowe disease; Lowe oculocerebrorenal syndrome; Lowe syndrome
Parent terms: is a X-linked recessive disease; is a syndrome; is a renal tubular transport disease; is a Metabolic Brain Diseases, Inborn; is a Amino Acid Transport Disorders, Inborn; is a Multiple Abnormalities
Child terms with annotated genes: renal hypomagnesemia 5 with ocular involvement (1)
